Organism: Candida albicans SC5314
Source: Gene Ontology annotations
Aspect: biological process
Evidence codes: IEA electronic annotation

Genes annotated directly (1):
- SCP1 (Scp1p): acts upstream of or within, IEA

GO term: actin crosslink formation
The process in which two or more actin filaments are connected together by proteins that act as crosslinks between the filaments. The crosslinked filaments may be on the same or differing axes.
Identifier: GO:0051764
Synonyms: actin crosslinking; formation of actin crosslink
Parent terms: is a actin filament organization
